Gene set: Chromosome 5 trisomy 5q
Species: Homo sapiens
Database: Enrichr library Rare Diseases AutoRIF ARCHS4 Predictions
Set type: genes associated with a disease
Resource: https://amp.pharm.mssm.edu/geneshot/

Genes (200):
SFPQ, PREX1, CREBBP, CIITA, ARID1A, PPP4R3A, ADAR, NUP153, BRD2, SRRM2, TCF20, UBR4, NRROS, ATXN1L, ATXN2L, RIN3, AC013264.1, STAT6, ITPR2, WIPF1, SF1, HCLS1, DIAPH1, ARHGAP30, PTPRE,
EMILIN2, ACTR2, LMNB1, WAPL, TMC8, PLEK, MYO1G, RAPGEF1, EP400, PTPN6, DENND4B, TBC1D2B, MED13L, CYBB, BIRC6, LGALS9, ABCC1, CYTH1, KAT6A, IRAK3, WDR81, PARP14, MCL1, UTRN, EHBP1L1,
HNRNPUL1, TET3, OGT, KDM5C, DOCK11, RNF213, KDM3B, GNA13, EIF4B, CTSS, MAN2B1, ILF3, MBNL1, SLFN11, SMCR8, SYNE3, ARHGEF6, STK4, NIN, WDFY4, TTC7A, LENG8, MAML1, MTA2, AOAH,
IRF5, APBB1IP, FMNL3, DOCK8, USP24, SH3TC1, EP300, RELT, RPS6KA1, SLC12A6, PIK3R5, SPN, PPTC7, PIK3AP1, ATM, HUWE1, IKZF1, DENND3, VPS13C, DIDO1, KDM2B, LAPTM5, HTT, ARHGAP4, CNOT1,
CBL, SPG11, ARAP1, PBX2, TFEC, ARHGEF2, TAB2, AKAP17A, PCNX1, GRK2, ZNF592, RREB1, ADA2, FGD2, IL10RA, IL17RA, TGOLN2, RNF169, FMNL1, RBM33, SMG1, PARVG, MACF1, POM121, HCFC1,
KDM2A, TRAPPC10, BAZ2A, MACROH2A1, AKAP13, TRIP12, BLTP2, BTK, PTBP3, CD84, PRPF8, TEP1, MPEG1, BACH1, PLCB2, HLA-DRB1, SSH2, KHNYN, NR2C2, ARHGAP45, SRCAP, SUPT6H, DDX17, ATP2A3, LCP1,
SAMHD1, AKNA, SEPTIN9, PIK3CG, RP11-488L18.4, ACIN1, CHST11, NCKAP1L, HNRNPU, PTPRC, MED13, WDR26, NUP210, DCAF15, MAP3K1, ITGAM, ZNF710, NLRC5, NOP9, CSK, FCGR2C, PPP6R1, TYK2, HNRNPL, LYN,
MYO9B, TLN1, DOCK2, ADPGK, ATXN7, INPP5D, SP3, MYCBP2, KLF13, GAK, KDM7A, ADCY7, DNM2, TRRAP, UBTF, SYK, ELF4, HIPK1, ARHGEF1, TATDN2, CCDC88C, SH3BP1, NUFIP2, BMP2K, SP1
